microRNA set: XIST
Species: Homo sapiens
Database: miEAA, NPInter mature

microRNAs (404):
hsa-miR-103a-2-5p, hsa-miR-106a-3p, hsa-miR-106b-3p, hsa-miR-10a-3p, hsa-miR-10b-3p, hsa-miR-1197, hsa-miR-1207-5p, hsa-miR-1224-3p, hsa-miR-1229-3p, hsa-miR-1234-3p, hsa-miR-1236-3p, hsa-miR-1237-5p, hsa-miR-1245a, hsa-miR-1249-3p, hsa-miR-1251-5p, hsa-miR-125a-3p, hsa-miR-125b-2-3p, hsa-miR-125b-5p, hsa-miR-1267, hsa-miR-1271-3p, hsa-miR-1277-5p, hsa-miR-1278, hsa-miR-1283, hsa-miR-1289, hsa-miR-129-2-3p,
hsa-miR-129-5p, hsa-miR-1298-5p, hsa-miR-1306-3p, hsa-miR-130a-3p, hsa-miR-130b-3p, hsa-miR-132-3p, hsa-miR-133a-3p, hsa-miR-133b, hsa-miR-134-5p, hsa-miR-135b-5p, hsa-miR-136-3p, hsa-miR-138-2-3p, hsa-miR-139-3p, hsa-miR-140-3p, hsa-miR-141-3p, hsa-miR-142-3p, hsa-miR-143-3p, hsa-miR-144-3p, hsa-miR-145-3p, hsa-miR-146a-3p, hsa-miR-146b-5p, hsa-miR-147b-3p, hsa-miR-149-3p, hsa-miR-151a-3p, hsa-miR-151b,
hsa-miR-152-3p, hsa-miR-154-3p, hsa-miR-155-3p, hsa-miR-15b-5p, hsa-miR-16-1-3p, hsa-miR-181b-3p, hsa-miR-182-3p, hsa-miR-185-3p, hsa-miR-186-3p, hsa-miR-187-3p, hsa-miR-188-3p, hsa-miR-18a-3p, hsa-miR-18b-5p, hsa-miR-190a-5p, hsa-miR-190b-5p, hsa-miR-1911-3p, hsa-miR-192-3p, hsa-miR-193b-3p, hsa-miR-194-5p, hsa-miR-195-3p, hsa-miR-196b-3p, hsa-miR-197-3p, hsa-miR-1972, hsa-miR-199a-5p, hsa-miR-199b-5p,
hsa-miR-19b-1-5p, hsa-miR-200a-5p, hsa-miR-200b-5p, hsa-miR-200c-3p, hsa-miR-202-3p, hsa-miR-204-3p, hsa-miR-205-5p, hsa-miR-208a-3p, hsa-miR-208b-3p, hsa-miR-20b-3p, hsa-miR-21-3p, hsa-miR-211-3p, hsa-miR-212-5p, hsa-miR-214-5p, hsa-miR-215-5p, hsa-miR-216a-3p, hsa-miR-217-5p, hsa-miR-218-1-3p, hsa-miR-219a-5p, hsa-miR-22-3p, hsa-miR-221-3p, hsa-miR-223-3p, hsa-miR-224-5p, hsa-miR-23a-3p, hsa-miR-23b-3p,
hsa-miR-23c, hsa-miR-25-3p, hsa-miR-27b-3p, hsa-miR-28-3p, hsa-miR-296-3p, hsa-miR-297, hsa-miR-299-3p, hsa-miR-29a-5p, hsa-miR-29b-2-5p, hsa-miR-300, hsa-miR-301a-3p, hsa-miR-301b-3p, hsa-miR-302a-3p, hsa-miR-302b-3p, hsa-miR-302d-3p, hsa-miR-302e, hsa-miR-3064-3p, hsa-miR-3065-3p, hsa-miR-30b-3p, hsa-miR-30d-3p, hsa-miR-30e-3p, hsa-miR-31-5p, hsa-miR-3118, hsa-miR-3120-3p, hsa-miR-3126-5p,
hsa-miR-3127-3p, hsa-miR-3129-5p, hsa-miR-3139, hsa-miR-3145-3p, hsa-miR-3147, hsa-miR-3159, hsa-miR-3161, hsa-miR-3162-3p, hsa-miR-3164, hsa-miR-3167, hsa-miR-3179, hsa-miR-3184-3p, hsa-miR-3199, hsa-miR-3202, hsa-miR-320b, hsa-miR-320c, hsa-miR-320d, hsa-miR-323a-3p, hsa-miR-324-3p, hsa-miR-326, hsa-miR-328-3p, hsa-miR-329-3p, hsa-miR-330-3p, hsa-miR-331-3p, hsa-miR-335-3p,
hsa-miR-337-3p, hsa-miR-338-3p, hsa-miR-339-5p, hsa-miR-33a-3p, hsa-miR-33b-3p, hsa-miR-340-5p, hsa-miR-342-3p, hsa-miR-346, hsa-miR-34a-3p, hsa-miR-34c-5p, hsa-miR-3529-5p, hsa-miR-361-3p, hsa-miR-3613-3p, hsa-miR-3616-3p, hsa-miR-3617-3p, hsa-miR-362-5p, hsa-miR-3620-5p, hsa-miR-363-5p, hsa-miR-365a-3p, hsa-miR-365b-3p, hsa-miR-3662, hsa-miR-3666, hsa-miR-367-3p, hsa-miR-3675-3p, hsa-miR-3677-5p,
hsa-miR-3681-3p, hsa-miR-369-3p, hsa-miR-3690, hsa-miR-370-3p, hsa-miR-371a-3p, hsa-miR-372-3p, hsa-miR-373-3p, hsa-miR-374a-3p, hsa-miR-374b-3p, hsa-miR-374c-5p, hsa-miR-375-3p, hsa-miR-376a-3p, hsa-miR-376b-3p, hsa-miR-376c-3p, hsa-miR-377-3p, hsa-miR-378a-5p, hsa-miR-378b, hsa-miR-378c, hsa-miR-378d, hsa-miR-378e, hsa-miR-378f, hsa-miR-378h, hsa-miR-378i, hsa-miR-379-3p, hsa-miR-381-3p,
hsa-miR-382-5p, hsa-miR-384, hsa-miR-3913-5p, hsa-miR-3914, hsa-miR-3916, hsa-miR-3919, hsa-miR-3925-3p, hsa-miR-3976, hsa-miR-3978, hsa-miR-409-5p, hsa-miR-410-3p, hsa-miR-422a, hsa-miR-423-5p, hsa-miR-424-5p, hsa-miR-425-5p, hsa-miR-4262, hsa-miR-4269, hsa-miR-429, hsa-miR-4295, hsa-miR-4306, hsa-miR-431-5p, hsa-miR-4319, hsa-miR-433-3p, hsa-miR-4428, hsa-miR-4429,
hsa-miR-4433a-3p, hsa-miR-4436b-3p, hsa-miR-4458, hsa-miR-4463, hsa-miR-4477b, hsa-miR-4494, hsa-miR-449a, hsa-miR-449b-3p, hsa-miR-449c-5p, hsa-miR-4500, hsa-miR-4503, hsa-miR-4504, hsa-miR-4506, hsa-miR-4510, hsa-miR-4517, hsa-miR-451b, hsa-miR-452-3p, hsa-miR-454-3p, hsa-miR-455-3p, hsa-miR-4639-5p, hsa-miR-4643, hsa-miR-4644, hsa-miR-4652-3p, hsa-miR-466, hsa-miR-4666a-3p,
hsa-miR-4667-3p, hsa-miR-4671-3p, hsa-miR-4672, hsa-miR-4676-3p, hsa-miR-4677-3p, hsa-miR-4684-5p, hsa-miR-4688, hsa-miR-4693-3p, hsa-miR-4697-3p, hsa-miR-4700-3p, hsa-miR-4704-5p, hsa-miR-4716-3p, hsa-miR-4722-3p, hsa-miR-4725-3p, hsa-miR-4726-3p, hsa-miR-4728-3p, hsa-miR-4729, hsa-miR-4735-5p, hsa-miR-4743-3p, hsa-miR-4745-5p, hsa-miR-4758-3p, hsa-miR-4761-3p, hsa-miR-4763-3p, hsa-miR-4766-3p, hsa-miR-4769-3p,
hsa-miR-4770, hsa-miR-4774-5p, hsa-miR-4779, hsa-miR-4782-5p, hsa-miR-4789-3p, hsa-miR-4799-3p, hsa-miR-4801, hsa-miR-485-3p, hsa-miR-486-3p, hsa-miR-487a-3p, hsa-miR-487b-3p, hsa-miR-488-3p, hsa-miR-489-3p, hsa-miR-490-3p, hsa-miR-491-3p, hsa-miR-493-5p, hsa-miR-494-3p, hsa-miR-495-3p, hsa-miR-497-3p, hsa-miR-499a-3p, hsa-miR-500b-5p, hsa-miR-501-3p, hsa-miR-5011-3p, hsa-miR-502-5p, hsa-miR-503-3p,
hsa-miR-506-3p, hsa-miR-512-3p, hsa-miR-514a-5p, hsa-miR-515-3p, hsa-miR-5186, hsa-miR-518c-5p, hsa-miR-518d-5p, hsa-miR-518f-5p, hsa-miR-5195-3p, hsa-miR-5196-3p, hsa-miR-519d-3p, hsa-miR-520a-5p, hsa-miR-520b-3p, hsa-miR-520c-3p, hsa-miR-520d-5p, hsa-miR-520e-3p, hsa-miR-520f-3p, hsa-miR-522-3p, hsa-miR-524-5p, hsa-miR-526a-5p, hsa-miR-526b-3p, hsa-miR-532-3p, hsa-miR-539-3p, hsa-miR-541-3p, hsa-miR-542-3p,
hsa-miR-543, hsa-miR-544a, hsa-miR-545-3p, hsa-miR-548am-3p, hsa-miR-548aq-3p, hsa-miR-548ar-3p, hsa-miR-548au-3p, hsa-miR-548az-3p, hsa-miR-548b-3p, hsa-miR-548c-3p, hsa-miR-548e-3p, hsa-miR-548h-5p, hsa-miR-548l, hsa-miR-548o-3p, hsa-miR-548p, hsa-miR-548y, hsa-miR-551a, hsa-miR-551b-5p, hsa-miR-5582-3p, hsa-miR-5583-3p, hsa-miR-5586-3p, hsa-miR-5588-5p, hsa-miR-5590-3p, hsa-miR-5682, hsa-miR-5688,
hsa-miR-569, hsa-miR-5692a, hsa-miR-576-3p, hsa-miR-5787, hsa-miR-582-3p, hsa-miR-586, hsa-miR-589-3p, hsa-miR-590-3p, hsa-miR-608, hsa-miR-6088, hsa-miR-613, hsa-miR-6132, hsa-miR-615-3p, hsa-miR-619-3p, hsa-miR-647, hsa-miR-6504-3p, hsa-miR-6507-3p, hsa-miR-6508-5p, hsa-miR-6514-3p, hsa-miR-6515-5p, hsa-miR-652-3p, hsa-miR-655-3p, hsa-miR-664a-3p, hsa-miR-664b-5p, hsa-miR-665,
hsa-miR-668-3p, hsa-miR-670-5p, hsa-miR-6715b-3p, hsa-miR-6722-3p, hsa-miR-6835-3p, hsa-miR-6866-3p, hsa-miR-6884-5p, hsa-miR-6893-3p, hsa-miR-7-1-3p, hsa-miR-7-2-3p, hsa-miR-708-3p, hsa-miR-7153-5p, hsa-miR-744-3p, hsa-miR-758-3p, hsa-miR-760, hsa-miR-762, hsa-miR-765, hsa-miR-766-3p, hsa-miR-874-3p, hsa-miR-876-5p, hsa-miR-877-3p, hsa-miR-892b, hsa-miR-892c-3p, hsa-miR-9-5p, hsa-miR-92a-1-5p,
hsa-miR-92b-3p, hsa-miR-93-3p, hsa-miR-942-5p, hsa-miR-96-5p
